# positive regulation of TORC2 signaling

Organism: Homo sapiens
Source: Harmonizome dataset GO Biological Process Annotations 2025
Set type: biological process
Association: gene-biological process associations from curated gene annotations
Measurement: association by literature curation

Genes (7):
- EP300 (EP300 lysine acetyltransferase)
- NCKAP1L (NCK associated protein 1 like)
- OTUD5 (OTU deubiquitinase 5)
- OTUD7B (OTU deubiquitinase 7B)
- SIK3 (SIK family kinase 3)
- TBK1 (TANK binding kinase 1)
- USP9X (ubiquitin specific peptidase 9 X-linked)

Link: http://amigo.geneontology.org/amigo/term/GO:1904515
